# marantic endocarditis

Organism: Homo sapiens
Source: Harmonizome dataset DISEASES Text-mining Gene-Disease Association Evidence Scores
Set type: disease
Association: gene-disease associations from automated text-mining of biomedical literature
Measurement: association by text-mining

An endocarditis that results from the deposition of small sterile vegetations on valve leaflets. (Human Disease Ontology, DOID_0060068)

Genes (14):
NALF2, PROC, F2, NAAA, F3, PNP, SERPINC1, SERPINF2, PLAT, THBD, F5, CD5, ANXA5, MTHFR
